Gene set: PMC10130690-mmc3.xlsx-S4B Down PCa Vs benign-The Down-Regulated Genes In Primary Group Compared To Benign Group
Species: Homo sapiens
Database: Enrichr library Rummagene signatures
Study: PMC10130690
Set type: gene sets mined from supplementary tables of open-access papers
Resource: https://rummagene.com/

Labelled down (1896):
WNT4 FHL5 IHO1 FOXO1 GPRASP1 TNC SCHIP1 LHFPL2 TMEM156 ZCCHC12 NPTX2 COL4A6 CPQ DGKG SELENOM PFKFB3 CCL3L1 TPM2 TPM4 TMEM100 PLEKHO1 SPRY2 MYL6 PSG3 CEP126
PCOLCE2 RGL3 BCO2 RUNDC3B PLAC8 FCER1A SYT11 MAGI2 ISLR TNFRSF10D DIPK2B SLFN11 RSPH14 FKBP7 DAB1 ABCA6 OLFML2B IQCJ-SCHIP1 GLI3 H4C3 AMY2A NEFH NFKBIZ CADPS C1QTNF1
ARL4D SNPH RGS22 DLC1 ANK2 FLRT3 MRAS DACH1 PRICKLE1 RFPL2 PRRX2 CD8A ZNF536 ACSL6 CDC42EP3 MYO7A IGF2BP2 LMO4 EIF5A2 LTBP3 MEIS2 IFI44 ZNF516 EPAS1 NPTN
RIMS2 LDB2 FTO LAPTM4B ARRDC2 TSPAN11 KIF26B TGFB1I1 GPX3 MUC4 KCNK5 PDLIM7 TCEAL7 ITM2C DZIP1 FBN1 PAMR1 LMCD1 CSMD3 WSCD2 MSX2 DCHS1 POGLUT3 MECOM AKR1C3
CEP85L NCS1 SMAD9 PSG9 NCAM1 STOX2 COL1A2 SACS CCND2 CORO1C ADCY5 TUBB6 FBXL7 MAP1LC3A TMEM37 PCGF5 G0S2 MCAM B4GALT6 PDZRN4 PER3 FGFR2 PPP1R18 DYNC1I1 PPP1R12B
TNKS GLI2 PALM LYNX1-SLURP2 ITIH5 CCDC82 COL7A1 GIMAP5 LAMA3 BEND5 EYA1 KATNAL1 PSG7 TLN1 APOL1 SAMD9L UCHL1 SCUBE1 KANK4 DEDD2 GRIK2 MRO VAMP5 CFH NAALAD2
GPCPD1 DTHD1 PNISR FAM184A PSTPIP2 RHBDF2 APOBEC3F TACR2 GLDN PLN MYORG KNDC1 SULF2 CD79B EPHB1 SNAP25 RAB9B GABRE GALNT5 KIRREL1 PSG4 MATCAP1 UPP1 B3GNT5 EIF3CL
ALDH1A2 KLF2 PLAC9 CNRIP1 CCDC136 KCNJ3 ACVR1C SHE CDO1 PDGFRA ISYNA1 EPB41L1 ARSJ H1-3 ADAMTS12 CATSPERT PTGER2 SH3PXD2B KIF12 SYNM FAHD2B NDC80 PI15 SRGN FCRL2
KRT19 CDKN1A CCDC8 CA11 ANKRD35 HUNK MYADM IL1B CFAP46 ITPRID2 CLIC6 ADGRL1 SAMD12 GSTM5 CEP120 CTTNBP2 CHRNA7 TSPAN2 CPNE5 PER1 VWA5A SNAP91 RGL1 TRIP10 TCIM
DNAJB5 ATOH8 PRSS16 ADAMTS4 BMP7 BRSK1 CYP3A5 PSG6 MYOM2 IL6 XAF1 KRT13 FAS PLAT LETM2 DPYSL3 ANXA6 TP53INP2 PSG1 COL27A1 TCEAL3 RASD2 DNAJC15 CLEC7A FMN2
AGT CHN1 IKZF3 ADAMTSL4 DRD1 PABPC5 STX11 TBL1Y CD96 P2RX1 TUB RNASEH2B FILIP1 APOBEC3D ZNF454 BIN1 SRPX ACTA2 SHROOM4 PRKCB OLFML1 CCL3 BDKRB2 RIPOR3 RIMBP2
FRMD6 NEXN RUSC2 PLCG2 SULT1C4 PAPLN KCNJ15 NALF1 CFAP300 H4C14 GPC1 HEY1 PLCL1 CLEC1A TRMT9B CMTM3 RGS1 PRICKLE2 RBFOX3 IRF8 ADH1A TNS1 KCNH2 HPSE2 HMGCLL1
MRAP2 NUDT7 TGFB2 PRNP GADD45A AKR1C4 CCL4 SPOCK3 FAM169A EFHD2 FHL1 TRAT1 STARD8 SMARCD3 PLB1 DDB2 MSRA LRRC49 REV3L MAP1A WWTR1 ITGB6 CHD9 HOXD13 CAMK2G
CCN1 ANTXR1 ZCCHC18 NAP1L3 DNAJB4 AMY1C NFATC4 ANKRD65 RBFOX1 PDE5A COL6A2 PNCK SOX17 PMFBP1 DPYS TRO CLVS2 PCDH18 MYOZ3 WWC2 VILL C4A OBSCN DEPDC7 LRP1
HTR2A EMILIN1 PPP1R3B PRRX1 CD83 NLGN3 BMP5 SNX7 ST8SIA4 DIPK1A DACT1 RUNX1T1 FRMD3 H4C11 PDE6B ID1 PPARG IKZF1 TSPAN18 TRIM29 COQ10A APOL3 TGFBR2 MR1 FOSL2
PNMA8A PCP4 NHSL2 SGK1 CD200 PCDHB7 FAIM2 TCF7L1 SAMD4A DRD2 GBP1 RARB ADRA1A OAT SSTR2 CLMP FBLN1 PCP4L1 CCL18 RBP4 PTGS1 LPAR6 PNRC1 B2M SLITRK4
P2RX7 STMN3 CFI CAMK1D PLCD4 ADGRL2 SGCD MSANTD4 ACOX2 ETV5 PCM1 COL4A4 RAB34 ANKRD44 IL6ST ZNF483 ZEB1 MT1X MPZL2 PLEKHG1 F3 VCAM1 CD40 INSYN1 TAGLN
KIAA1755 FMO2 POGLUT2 CACNA1C ARMCX4 ADH1B AKAP12 RFPL4A GABRP FAM124A CDK15 SLC20A1 CYYR1 BTK INPP5D SEMA3G H4C4 RSPO3 LCN10 FOSB SEMA5A MMP7 RCBTB2 TRPC4 TOX
CASP8 PRKCA PTCH2 EPB41L3 VIM CXCL1 NGFR MID1 CA8 KIAA0408 OLFML3 RAPGEFL1 NTNG1 CHST11 MTUS1 PALM3 CDIN1 TLR1 ADAM33 AKR1B1 ADGRL3 ZNF107 RAP1BL FST ICA1L
HBEGF OSR2 GLIS1 LAX1 SORCS2 NOTCH4 SERPINA1 FAM217B TEF STON1 MFAP4 CNTNAP3C UBASH3B PSG8 CPXM1 EPHA3 TCF4 PDE1B ASXL3 FABP3 CD69 NHS CCDC181 SERPINE2 SOD2
SLIT3 LAMA2 SLC4A3 KCNQ5 RAB11FIP2 ME1 SCRN1 WASHC2C KIAA0513 MTMR11 DIXDC1 VWCE MAOB BDH2 BRINP1 DMC1 OLFML2A PDCD1LG2 ACTN1 PTPRB CSRNP3 CYP4B1 GNG7 DKK3 GSTM2
CPPED1 TTLL3 JPH4 PHLDB1 KLHDC1 C4B DENND2B TGFB3 NR3C1 TLR3 RPS6KL1 SYNGR1 PHACTR1 SPTLC3 MX1 FOXC1 CFL2 ADGRA2 GPM6B WNT2 RIN3 SERPINA5 ZNF185 LDHB CCL4L1
PCDHB4 HSPB8 UNC5C PDE7B TNFAIP3 TBX4 CLDN5 RAP1B NFASC RAI2 RGS13 CES1P1 TEX9 ZCCHC24 CD248 FAXC MAP1B CAV1 IER5 S1PR3 MEF2A RTL5 GRAMD1B TMEM132C ADGRD1
RILPL2 PEAK1 AOPEP DYSF TDO2 FGFR1 SHISA9 TMEM158 SEC14L1 NRG1 KCNT2 KANK2 WRN KIT RFPL1 A2M VASH2 LMOD1 CTF1 RNF112 PRDM1 GLIS3 GNAO1 BACH2 SLCO2A1
ELF4 IL17RD IGFBP7 ID4 LRRN3 PDE2A CYS1 FCRL1 STRN3 PIK3R1 IL4R ZFP36 DENND5B GPR155 RBM43 CRISPLD2 PLEKHG2 PMP22 EML6 ABI3BP RBM38 LSAMP PLEKHG5 SORBS3 SPTBN1
CLU CACNA1B RARRES2 ZEB2 CCDC68 ANGPT1 SCARA3 TEAD1 SCRG1 SLC38A5 MDFI CERCAM P2RX2 H4C2 NCKAP5L RASA3 ECHDC1 AGPAT4 TMEM107 GNPTAB RAB40A CSRNP1 SPATA6 COL23A1 CAVIN3
DCN CASP1 ST6GALNAC4 PTGIS TRIP6 CCDC122 GPM6A PNMA1 CHRFAM7A VIT NPR2 IL18R1 FRRS1L LTBP4 BTG3 TSHZ3 CALD1 DST VPS36 TMTC1 H1-1 TMEM273 KLHL5 FXYD2 SLMAP
SMOC1 AMT NID1 PAPSS2 ANO2 ACVRL1 EPHA2 SMIM10L1 TIMP3 PREX2 COL14A1 GPR161 FREM2 H4C9 ADAM22 LONRF1 H4C1 CNTLN EBF3 PID1 GSTM4 MSRB3 LRRC17 FOXF1 ATF3
CIBAR1 GPR85 IKBIP H4C15 ZNF729 FLT1 ANO4 MAN1A1 CYB5R2 IQSEC3 ZNF880 SCUBE2 RASGRF2 FSCN1 PDGFC STC1 MPP3 OLFM1 TPSAB1 SERPING1 MALRD1 TWIST2 PODN PRKG1 FLT4
ITM2A AKR1E2 GDPD4 RAB37 COL17A1 CLXN AQP5 HFM1 HAAO SLFN12 ICAM1 HTRA1 GNAI2 KCNC4 KCNQ3 IPCEF1 SLC16A7 SLC8A1 OSMR CLIP3 RFPL3 ZYX MITF NAALADL1 KRT15
ST8SIA1 NYNRIN KRT23 STX2 QTMAN MEIS3P2 PTCHD1 CUX2 PLPP7 ITGB4 ABCC9 TNIK CRYBG3 PENK PEG3 GPR153 SERPINE1 SVIL UNC5B FZD1 WIPF3 CACNB2 PI16 COL5A3 SEMA6D
LRFN5 PRELP PPP1R15A CNR1 HEPH FAXDC2 DLK2 SOX5 POU2AF1 LAMB1 CLSTN3 ZNF655 SFXN3 PAK3 GIPC3 DPT KRT5 LPAR1 PGRMC1 WDR17 FERMT1 CHIC1 ELAVL3 CACNG4 CD93
CEBPB RFLNB CNN2 PGR TRAF5 NSG1 DSC3 CHST15 NCOA7 KPNA3 CRIP3 OCA2 LYVE1 SMR3B TFPI PRDM6 PGAP4 RND1 CCL4L2 DGKE ANKDD1A COL16A1 CNNM1 STK17B CELF2
EFEMP1 ARHGEF6 BMP1 GATA3 CXCR4 DDR2 TTC22 STAC OBI1 RPAP3 PRDM5 TMEM35A NFIL3 FBLN2 NBL1 POPDC2 RSPO1 DPYD NRGN ADAMTS9 PLK2 MAP3K8 CEACAM5 SOD3 REEP2
LIPG COL4A1 CDHR1 TTC28 FXYD6 DGKH GALNT13 JAKMIP2 FXYD1 LDB3 ZDHHC15 RNF122 TRHDE CLIP2 IFI27L2 PTGDS KLRD1 PDE11A RNF180 BMP4 ITGA5 TSPAN4 C4B_2 H4C16 CDKN2A
ST3GAL5 IGFBP6 SYNPO2 ETNK2 TNS4 FES RGS2 CAV2 MKX ARL4C ARHGAP10 MMP19 TUBE1 ANO5 B3GNT9 PLXDC2 SV2A ATP1B1 PWWP3B DDO EFEMP2 ST6GALNAC2 BFSP1 SLC9A6 FAM114A1
HSPB6 AOC3 SLC7A3 CPA3 CIART HSPA4L KCNG1 JAK2 ZC4H2 GATA6 MATN2 ZNF846 STRA6 TPSB2 CH25H PLEKHH2 COL4A3 GAB3 SERPINB1 CNTNAP1 MYLK PRDM11 PPM1L SLA ZFP36L2
KCTD12 CCL3L3 KLRB1 SLITRK6 PHF11 KCTD9 SYT15B DOC2B MMP14 B3GALNT1 TGFBR3 USP27X AGBL2 ASPA CCSER2 UST ROBO2 KLHL13 SSBP2 TUBA1A CDH3 HLF GATM DUOXA1 PTPRG
SORBS1 MBNL2 NDNF CCL28 TRANK1 FGF2 PTGDR PIK3C2G RGS7BP GJA1 MYOCD NLRP3 BLK VANGL2 CDH23 ZNF711 GTF3C5 CMIP DRC11 DPYSL2 RAP1A SERPINF2 F10 MYCT1 TIPE3
CGNL1 GNRH1 PGAP1 TBL1X MOB3C CSRP2 HECTD2 AKNA KLF6 JPH2 CD34 CDC37L1 CLSTN2 LYNX1 EGR2 GPR34 TENM2 GFRA1 NEK10 APOL2 CD59 KIF7 PURG EHD2 KLF8
CYBA KLHL14 JCAD BHMT2 FERMT2 EPS8 BTG2 EHBP1L1 TENM3 SYNE3 INTU PARP3 LTF FYN BTBD3 FNDC5 EOMES JUNB PIEZO2 RGS19 CPED1 SERPINB9 IFI27L1 ITIH3 PLAGL1
THBS1 CPNE2 RND3 KCNJ8 MPP2 INPP5B ACTB SH3BGRL PKIG ROBO3 SOCS3 PGM5 CES1 CSRP1 TRIM9 FXYD5 RPRM ZNF423 YAP1 KDR PABPC4L WFDC1 COLGALT2 TRPM6 RND2
ZNF608 DPY19L1 PLEKHO2 ECM2 IRAG2 STON1-GTF2A1L LRRC34 FBLIM1 LINGO2 PLAUR INF2 GPRC5B STARD4 EFS FBXO17 KCNK3 LAMB2 OPTN MYOF WIF1 ANXA1 SPOP EDN1 TPM1 CBX7
SH3KBP1 LAMC2 COL6A3 CCDC178 MICU3 IER2 EFNB1 ZNF287 PRODH PLEKHG3 PYGM PDE8A LGR6 UNC5D ADGRF5 PGM1 SLC6A1 TINAGL1 SERP2 MEIS3 ITGA9 IGF2 CD33 CITED4 ADGRB2
MNDA NEGR1 CCK SERTAD4 RBPMS2 CCDC81 GPR183 SLC24A3 ACSL4 QPCT PEAR1 HHAT APOBEC3H SFRP1 MCF2 ZNF853 SPART PYHIN1 PCDH10 GNG11 THSD1 NELL1 COL9A1 GBP2 APOLD1
GREB1L EMID1 SACK1B TIAM1 CEACAM7 HYDIN PLS3 MAST4 APP KLF9 RBM24 SMTN CPNE8 DTX3 PGF CDIP1 AKAP7 MRC2 LPCAT2 DUSP5 TDRD3 SGCG CDKN1C LRP4 PALLD
PLCL2 SLIT2 COL4A5 PTN ARHGEF9 SLC46A3 WDFY2 HDAC9 RNF212 PHLDA1 FBXL2 SYCP2 LAYN ADAMTS10 PTCHD4 PLSCR1 CPE PLPP3 NES KCNN4 MAML2 BNC2 HACD1 LCA5 DUSP19
ANO6 APOBEC3B HDC S100A6 KCNB1 CACNA1H JHY COL18A1 GLRB FEZ1 CDH10 SIGLEC6 CSPG4 SPARCL1 MXRA7 CXCL2 SLC2A14 RNASEL ARHGAP23 AHDC1 KY TLR2 ZNF354C OSR1 ITGA1
MAF ALDH2 NNT ZNF208 KCNAB1 ADPRH PTGS2 SLFN13 NTN4 MMRN2 CLIP4 MTMR10 MARVELD1 APLF ARMCX1 FAT4 PRDM8 AFAP1L1 COCH ANKRD45 ITPKC SELE CNTN1 S100A16 H4C13
EPHA7 ITGB8 CCN2 ADCYAP1R1 SLC27A6 PDE1C CCL21 ITM2B ACTC1 APBB1IP MACROH2A2 NAV2 AMY1A ST3GAL6 TMLHE ATP2B4 DAB2IP DNAH11 ARHGAP25 NUDT10 ISL1 HSF2 BIRC3 GPR173 GLIS2
SNAI2 PKD2 FBN2 PPP1R12A DNAAF9 ID3 MAP7D3 QSOX1 HIF3A GPX8 SLC2A4 B4GALT5 CDKL1 ST3GAL1 HRH2 MSN SLC12A4 NOTCH1 SPATA18 ITGA7 CRYZ ROR2 ROR1 LCAT PARVA
GPX2 ITGB3 STK33 IFI27 SGCB NPY1R MBNL1 ECRG4 TNFRSF10C GFPT2 RSPO2 WFDC2 APBB1 ITPR1 NDRG2 EYA4 CYP27A1 RHOJ EGFLAM CFAP221 KCNMB1 HCLS1 KCNN3 CNN3 INTS6L
INPP1 RNASE4 RASGRP2 PPP1R1A S100A4 FGF10 RTTN MOB3B KIAA1210 PPARGC1A PRKG2 MYH11 DCHS2 FHOD3 RBMS3 HSD11B1 H4C8 WASHC2A DSTN HSPB7 EGR1 PTPRQ SCG2 ANO7 FXYD6P3
PRIMA1 L3MBTL4 H4C6 LAMA4 SYNE1 SFXN5 SYT13 BMP2 CORO2B CEACAM1 MYL9 SIK1 TP63 EPB41L2 HAS2 AMY1B PALD1 EDNRA NID2 KLHL15 ACSS3 GPC6 PDK4 OGN MX2
GSTM3 PLAG1 ZFP36L1 H4C5 COL15A1 CACNB4 DES SPRYD7 NUDT11 NR4A2 FLRT2 HIPK3 ITPRIP CLDN11 RUBCNL CNN1 PIBF1 CCDC158 USF1 HNRNPA1L2 SV2B JCHAIN HOXD10 CCL19 RHOQ
ZNF503 BHLHE40 CAP2 LRCH2 AMOTL2 PLCH2 JUN PRCD TSC22D3 PYGB NEDD4 AKAP11 B3GALT1 PDGFRB C1R PLSCR4 PDLIM1 ID2 IL33R S1PR1 CAPN6 CPEB1 PLCD3 GIMAP8 MED4
SLCO3A1 MYOM1 ELN SLC66A3 HHIPL1 VWDE BMPER SYT15 EVA1C TMEM117 PPP1R3C HDX SRF EMP3 SLC7A5 NDRG4 SERPINB5 LCP2 CPA6 GGH ARHGAP20 RGCC FAT2 SPEG AXL
ZNF99 TVP23A IL15RA LIMS2 AKR1C1 FHL2 NR4A1 ALDH1L2 BCL6 ASB2 KRT14 KL RNF150 MRGPRF PRKD3 FAT3 CREB5 GABBR1 ILK PAPPA SLC2A9 SAMSN1 ALS2CL ELMO1 KLF4
CX3CL1 CD3D IL15 CPVL CNTNAP3 DDIT4 PALMD THSD4 SLC2A5 TPST1 ENTPD1 DBNDD2 SLC4A8 SLFN12L IFFO1 EVC2 PDPN CDC42EP5 LPP HFE PDE4A HAPLN1 ABCC8 EMP1 LMNA
CCL5 C1S EDNRB NEURL1B FOXF2 PARM1 CYGB DTNA MMS22L IFI44L CNTNAP3B ENPP2 MICOS10-NBL1 C3 NELL2 SULT1C3 RSAD2 MASP1 TRPC6 NRG2 LDOC1 LGALS3BP DCLK1 F8 LRRK2
MAP3K20 CDK18 DOCK3 TCF21 KRT7 RIMS4 PLEKHA2 EBF1 ACSF2 APOD MDFIC ATP1B2 TOX2 CXCL3 RIPOR2 FAM149A IRAG1 SLC18A2 MS4A2 IGFBP4 CDC42EP4 EMCN RASL12 LACC1 RRAS
HYCC1 DUOX1 BTBD19 PLP2 EFHC2 ANXA2P2 DNAJC18 ARHGEF25 SYNPO FBXO27 PDE8B SCN7A FER NTRK3 SBSPON STXBP5L TAMALIN COX7A1 KCNMA1 FCHO1 FAM135A CHODL SHISAL1 LCN6 NINL
TSPYL5 VCL RARG CXCL13 RCAN1 TLL1 CEP162 PTPRZ1 CD207 SERPINF1 GAPT ELAPOR2 CES4A CACHD1 GNG2 C7 LRP1B CACNA2D1 CCDC88A TYRO3 TMEM237 C1QTNF7 ELK3 FZD7 ARID5A
MLC1 JUND PAK1 LAMB3 TSHZ2 GATA5 TAFA1 TENT5A STK32A MN1 NLRP1 ACACB FOS RHOB SOBP GNAZ ATRNL1 PCDH9 APOBEC3G ABCC3 PHYHIP RGMA GPX7 ADH1C KIF1A
GRIA3 RAPGEF3 BEND6 FLI1 GSTM1 UBA7 ANKRD13D CYBRD1 TMEM200A APOL4 FBXO30 PJA1 GAS6 CEACAM6 KCND1 SLC9B2 SETBP1 CDADC1 CLIC4 ARHGEF4 KLF12 PLCD1 ANTXR2 COL5A1 ARHGAP24
TBC1D1 ETV4 GSN EDIL3 PSIP1 NRXN2 MSMB MEF2C ZNF804A PARP6 BCL11A HS6ST2 CKM UBXN10 IL33 CEP68 GYPC NT5E GIPR AFF2 MMP2 CHRDL1 RGS16 ZNF91 CHST3
ENG RGN HOXD11 PLA2G4A ZFAND5 COL13A1 HEG1 KSR1 DMKN ABCA8 GBP3 SCUBE3 LCN12 FAM107A CRYAB MROH7 JAK3 RAB40AL FAM110C MAP1LC3B2 THBD MXRA8 INSYN2A ERC2 RHBDL3
NTF3 ARAP3 LARGE1 DENND2A ADGRL4 INMT ANP32E CC2D2A DOK4 FGFR4 COL6A1 HIC1 GLT8D2 SNX31 ECM1 SH3PXD2A SLC2A3 TULP1 MARCHF1 ZC3H12B FBLN5 COL4A2 BTNL9 LMO3 TBX5
SPTSSB CCDC80 GEM RBP1 RADX C1QTNF2 NOS1 VAMP1 VSTM4 GSPT2 TNFRSF10A SPAG9 COPZ2 LUM MAMLD1 RBMS1 SLC22A17 PTH1R SEMA3E ITGA3 LONRF3 AMY2B DGLUCY STARD9 FILIP1L
AKR1C2 ERG SUSD2 ACE CCBE1 ZNF532 GRK5 JDP2 IRAK3 DUSP1 ACO1 SSX2IP MYO15B SELP GAL3ST4 AP3B2 BNIP3L FAHD2A RAB40B VSIG10L CASP2 ARHGEF17 PRKAR2B FLNA ETS2
TYROBP ACTG2 OLFM4 NR2F1 WIPF1 RBPMS DUSP6 TMEM51 MEIS3P1 SMARCA1 CREBRF SEMA3A PRPH2 CD22 HPGDS DLL4 SYDE1 LIF JAZF1 NDN CYTIP CFD IRF1 SPRED1 SCPEP1
CCDC85A ITGA8 TIPARP TCEAL5 SFRP2 FCRLA NACAD HNRNPA1L3 NFATC2 SFMBT2 NDP SLC16A5 MS4A1 CAVIN1 DAAM2 RASD1 SAMD11 NPAS3 PDLIM3 PCOLCE TNFRSF10B FAM162B ATP1A2 DCBLD2 GJC1
HSPG2 CCL2 VMP1 RCAN2 MAP1LC3B HECW1 NR4A3 DLL1 SLC16A2 TIMP2 CSF1 ROBO1 SH3BP1 RBMS2 HHIP SOX7 PHACTR2 LST1 PSRC1 TACC1 AHNAK2 HNRNPA1 HS3ST3B1 SNCG ATP10D
ETS1 FZD3 NTN1 H4C12 HMCN1 ANGPTL1 GRIK1 ST6GAL2 AVPI1 SLC14A1 RGS9 GAS1 RORB AOX1 DERA ANXA2 DUSP3 NRK DKK1 GCNT4 FLNC CX3CR1 LEPR ADAMTS5 SDC3
TSPYL2 PLIN2 LGALS1 ATP11C MCC TRPC1 MMP16 GFOD1 TRERF1 EGR3 VCAN CYP24A1 NR5A2 ZNF334 PCDH7 RFPL4AL1 AGPAT5 ABCG2 MAPRE2 FGF7 TNFRSF1B ADGRB3 GADD45B MEIS1 CXCL12
CCDC69 MLKL ACOT11 UBE2QL1 CNTN4 FOXQ1 HTRA3 IER3 MBD5 MT2A SPRY1 STOM EIF3C SLC35G1 KIFC3 GMPR OGFRL1 PROM1 GNA14 GNB3 TTC39B
